PMC7048395-elife-53375-supp6.xlsx-201901 ListC3 4 UpZ1 withRPKM-Table S6- Genes Up-Regulated Upon H2A Z 1 Depletion In U2OS Cells
Homo sapiens, Enrichr library Rummagene signatures

Study: PMC7048395
Set type: gene sets mined from supplementary tables of open-access papers
Resource: https://rummagene.com/

Labelled up (1734):
FAM221A, RAD51D, NSD1, PIWIL4, ZBTB11, RPE, MCM9, KDM4D, NUDCD1, CALU, INTS2, CHD6, TMEM8B, TMEM116, SCYL3, RPL18, PLPP5, NACA, NOC3L, FAM13B, SLC22A23, SRA1, SLC23A3, ZNF202, CFAP43,
PACRG, CNEP1R1, IGBP1C, ULBP3, ERCC6L2, IGFBP4, PRPF3, NDUFB3, DCAF10, COA7, DRD1, ORMDL2, CREBRF, PCDHGA10, RNF180, ARPC5L, GIGYF2, INO80, GPR75, ZNF770, ZNF329, RIC8B, POU3F3, BTAF1, ZNF407,
ANKFN1, SYPL1, PDE4B, MTMR2, NALF1, TUSC3, RPS15A, MBD4, TMEM161B, ORMDL1, SH3YL1, ZNF7, SYN1, ZNG1F, LRIT3, ANKHD1-EIF4EBP3, COL4A4, FOXJ2, TRIM56, MSRA, ACBD3, CPNE7, ACADL, PPAT, MYOM2,
CYP27B1, POLR3E, SLC13A3, CCNL1, GFI1, RELL2, KDM4A, DDN, ARV1, IK, UBR7, MED1, CTDSP1, SH2D6, ALDH1L2, XKRX, ZNF18, CATSPERQ, PCK2, NAA10, ID2, YARS1, HYCC1, BANK1, EPC1,
CNIH1, RHOA, LMBRD2, GRM7, SCEL, RPA1, SDAD1, CBFB, PIN4, MEF2A, TIMM23, RAD50, RGP1, ARHGAP23, SIGLEC11, MAN2A2, MUC15, TRIM37, ZFP3, TPT1P8, GAS2, CFAP70, ZNF117, CATSPERG, WWOX,
KHDC4, FOXRED1, AMY1C, RBM15, C1QTNF6, NOP9, LRRC37B, RAB14, MTMR14, NSUN6, PTN, ANKDD1B, BET1L, NPAT, ARB2A, DNAJC16, MRPL3, PIGG, RPL37AP8, SP2, PCDHGA12, UBE2I, MPHOSPH8, RHBDD1, KLF13,
CRACDL, ARHGEF28, UBE2W, NMRK1, HGD, MED26, IKZF4, PFDN5, VTI1A, FRG2, CFAP20, AEBP2, ZNF45, NKPD1, PCDHA10, INKA2, TPRKB, DNAH1, ANKRD11, USP37, THSD7A, MDN1, KMT2C, ARAP2, NAA35,
TRRAP, DNMT1, FITM2, SLC16A6, ZMAT1, ST8SIA1, ZNF780B, GPCPD1, NFYC, PNPT1, PARVA, UTP14A, RPL30, CEP41, C2, CEBPB, NIPAL2, BZW1, CTF1, CFAP53, FAM161B, USF3, KLHDC1, RPEL1, SLC5A3,
SNIP1, CD14, EFCAB3, TTN, MOCS2, TMF1, ALG8, ZFP28, TMEM186, BRAP, ZNF474, NMNAT2, ZCCHC3, ANKRD26, RCOR1, SEC63, ASH1L, TMEM198, TSTD2, PRAF2, LTV1, RPS19, SUSD6, SPATA2, VPS39,
WDR75, TMEM209, ARHGEF3, ZFAND1, ZSWIM8, PABPC1L, PGM5, CLDN15, DNAJC28, SERTAD2, RPL34, CEP97, OLAH, MDM4, ZNF418, UGGT2, SCFD2, GDAP1, STXBP5L, CYP1A1, SLC41A3, MDH1B, LAMP1, LAMTOR3, ZW10,
QKI, RPS21, FBXO39, PARD3B, ANKK1, TMEM185B, PLEKHB2, MST1R, P2RX1, PEX7, OGFRL1, ADAMTS17, ZNF189, ULK4, LGALS8, SMIM5, CSTA, KYNU, SLC8A1, SPRING1, EIF3H, FNDC3A, SGCD, PCDHGB7, CDK5RAP3,
MMP17, DEUP1, STEAP1B, TAF1, RPL27A, BAG5, CMYA5, EXOC6, ZNF180, PRR14L, BCAM, WDR43, CREBBP, ZNF665, ARFGEF2, TEK, KIAA0586, EIF4EBP1, LYRM9, IGSF9B, CCDC78, RPL8, ZNF410, SPPL3, POLR1F,
RPL12, TRIML2, TMEM216, UNC79, CTH, DDX19A, ZNF696, CATSPERE, MTF1, LIMCH1, DAD1, FBXL13, DCTD, LDB3, HERPUD1, TMEM254, AP3M1, TAS2R20, TAS2R3, CIRSR, SNTB1, ZNF112, ARL2BP, FAXC, ZNF558,
RBM48, CASP8AP2, CAPN3, ATXN2, TAS2R19, HMG20A, AVIL, KIAA1210, ASTL, RPL24, TMED5, INAFM2, SNAPC1, XPOT, PPWD1, CX3CR1, MYO16, ARFIP2, CLNS1A, LRRC4C, GTPBP4, APLF, FZD1, FAT3, BAG4,
KRTCAP2, RBBP6, CGRRF1, PAPPA2, FAM107B, EXD2, COQ6, SNRPD3, GRIK5, PCDH17, GJD4, RLN2, ANAPC10, HECTD1, TGDS, FEM1C, GPHRA, OR4M2, KMT2A, MKX, CA2, UNC50, ZNG1A, F2R, PMFBP1,
TRIB3, TAS2R50, SMG8, ZNF708, ZNF836, USP10, ZNF607, ZNF557, TP53INP1, PIK3C3, MYO15B, TMEM230, NHLRC3, METTL6, ZNF773, FAM8A1, GOLT1B, RPL5, CASP2, CNN2, DCAF1, SLC22A16, STRCP1, KLF15, NT5E,
ARHGAP18, PCM1, PCSK1, ZNF605, GFM1, EXTL2, DNAJC27, ZFP69, CHMP4C, FOXO4, RMDN2, RPL10A, MTRF1, RPL26, NTPCR, RPS26, FAM209B, DNAJC5G, NT5DC3, PHGDH, COG6, GMCL1, MED6, MAGOHB, CCDC82,
BRCA2, RXRB, PIGW, NDUFS4, RC3H2, RDX, RPL37, MMADHC, EREG, GPX5, OLFM1, EFCAB12, DPY19L4, KLRC1, TMEM41A, NARS2, CNTN5, POLD3, EXPH5, DPH7, CYP4F2, FAM43A, DHRS7B, GAN, ATXN7,
OXNAD1, MSH3, TPTE, GRIN2B, DYM, LONRF2, COMMD10, DOK7, RIOK1, TMEM232, CAAP1, ZNF667, SHROOM4, PKD1L1, TLK1, AMY2A, FBXW10, POFUT2, AMY1A, ST3GAL3, EFHB, FBXO22, GOLGA1, STYK1, TTC28,
SOX8, LRRC37A2, RELCH, H6PD, KLHL9, BICRAL, ZNF239, EMG1, IL1RN, SLC1A5, RALGAPB, TM9SF2, PSMD6, TRMT13, RBM18, RMP64, AASDH, ASB8, FAF1, DDR2, IFT88, SLC1A3, SLC30A9, GABRR1, MAML2,
E2F2, ZNF473, MCTS1, TAS2R46, WBP2NL, RFT1, ANKH, GARIN1A, ODC1, F8, MORC3, TRAPPC13, DHPS, PTK2B, CHRNA9, TNFRSF10C, PTCHD4, PIP4K2C, DLEC1, SECISBP2L, ATP11B, PCDHA13, FGF21, CRMP1, NEK9,
KLHDC4, NCBP1, MKNK1, MAT2B, STRC, MORC4, RPL4, ZSCAN12, ATAD2, MTX2, RUBCNL, GLYCTK, STYX, BCO2, EDA2R, BLTP3A, DMTF1, SALL1, RRP1B, LENG8, MYCT1, DNAH14, RAB28, TCTN1, LCT,
RACK1, HSPA14, RBM14-RBM4, ASAH2, ZNF718, CDKL3, FST, DNA2, ATAD1, HEXIM1, CHI3L1, IFNGR2, PTPRN2, FTH1, SEL1L3, ANKHD1, GPR179, COX18, OFD1, SHC1, TXNL4B, SOCS7, KLHL28, PPM1D, SNU13,
LACTB2, SP140, BARD1, IP6K2, PRDM15, DIRAS2, RPS11, KRCC1, IAH1, PJA2, JRKL, RAB3D, SFT2D3, TRMT112, HOXB6, FBXO43, KIF27, STK4, UBE2Q1, INO80D, TNFSF13B, ZNF471, ZNF431, SLC6A20, GGNBP2,
YIPF6, NAPG, PTRH2, MBD5, SEC61B, POLR3C, PAQR6, ATP7A, GUSB, HELQ, ZDHHC21, RHBDD2, HSPBAP1, TMEM87B, ATP6V0B, ZNF438, NT5C2, FNIP1, ADAMTS10, TMEM132E, RRAGB, USO1, ALG5, SHMT2, AMY2B,
ZNF670, RBM4B, SPX, RELN, MTHFR, ZNF384, BTF3L4, EPGN, ADAM20, RAD51, ALG11, CCDC71, ARL9, EXOSC3, HACE1, TM9SF3, EDRF1, F11R, RPS6KA2, RSL24D1, ULK2, ACAD9, PUM2, ZNF136, EGLN3,
SUMF1, AP3B2, TAS2R31, ACRBP, RPRD1B, TMEM167B, ARL1, DNAH12, TRAPPC2, PPIL4, C5, INSIG2, DNMT3A, USP42, MYLK2, TBP, MDGA1, CTDSP2, CLSPN, SMC3, SMIM7, TM2D1, TRMT11, ENOPH1, HSD17B10,
EZH1, ZFAND3, AKIRIN1, SYT12, MRPL10, ALB, ZNF268, UBA52, ZNF791, CDH8, MTPAP, KLHL3, ERMARD, DUSP2, SERPINB5, PLAC8L1, MAGEH1, ATF1, TOP3A, NPAS3, MFSD6, RGS5, LHX8, TUSC2, MTERF4,
CRYGS, EMC4, NAB2, MTHFD2, ITPR1, CYB5D1, ERP29, SPOUT1, TMEM64, ZBTB6, COPS2, RPL27, POC1B, SIGLEC16, RPS7, HRG, ITFG2, CASP4, CWF19L2, TAS2R36, SLC20A2, ZNF382, DYNC2H1, RMC1, MGP,
MROH8, ABCA12, GARIN1B, TGFA, HYDIN, SYVN1, CARS1, NSUN2, ELOC, WRN, NSL1, KRT75, VEGFA, MORF4L1, APBB3, VPS13A, GRAMD2A, WDR3, FBXO8, DDX59, NOM1, PALD1, PUM3, PIWIL1, MAK16,
TSNAXIP1, LRGUK, LIPH, CCDC91, CALCOCO1, HSD17B13, ZNF585A, HOXB8, RAB24, PNO1, ZNF207, RPS12, SNRPB2, ALKBH6, ABCA3, SIMC1, CNTNAP4, TRIM15, RBAK, TRIM66, TRMT6, MAX, SEC22B, IER3IP1, TMEM267,
PLRG1, TMUB2, GOSR2, QRFPR, TGIF2, INPP5D, ZBTB25, PDP1, CPNE4, CEP350, DNHD1, E2F6, ERCC6, ZNF419, FBXO5, RPL6, ZNF878, BRIX1, MAP7, LRRC37A, PAQR4, WDR19, FAM135B, UMAD1, CSMD1,
LIPT1, RCL1, RMND5A, TMEM128, SLC39A14, MAP3K7, CYP2U1, CARF, SLX4IP, PJVK, CCL2, DVL2, TRIM10, EIF3F, PHF20L1, NAV3, ZNF644, CHUK, CHMP2A, FCF1, STAT1, EPHA4, GORASP2, AP4S1, DTNBP1,
SMIM19, RLF, SLC16A14, SPICE1, SPATA17, SLIT3, TAFA5, CUL5, THOC2, GABRR2, MGAM, ZMYM6, DDX21, SAXO2, SPEF2, XPNPEP3, SYNE4, CYP4F12, LRRC37A3, CFH, GPR27, RBKS, AKIRIN2, CLN6, EIF3M,
CAPN7, H1-0, NAB1, LRRC14, BLOC1S1, ZNF780A, NOP58, SIGLEC10, MDFI, LMBRD1, TAF10, SNRPD2, CCNT1, CHN1, COPG2, CELF6, AIG1, OR4M1, RECQL5, PDGFD, GABPB2, SRR, PRNP, NUP42, GPR107,
WWC2, ABCA9, EXOC8, G3BP2, PTS, CDC25A, TOR1B, HHIPL1, VIRMA, ACAA1, PELI2, DMAC2L, ATRAID, KCNIP4, ZBTB39, SENP1, DDT, ZSCAN4, MARF1, SLPI, PDCD5, SSBP1, SLC31A2, CCND1, RARS1,
SLC22A15, SLC25A32, LRRC66, TASOR2, DIS3L2, SCRN3, TRAM1, POLK, LRRC39, ZKSCAN8, RPS6, GCA, FSIP2, PDGFB, PDCD7, HPS5, ADAM32, TSLIG1, ZNF606, JDP2, FRA10AC1, ZNF518B, RNF43, PER2, DHRS11,
FIS1, CEMIP, CCDC125, RNF121, OCIAD1, PAN2, CHAC1, ETF1, OTUD6B, ALG9, HERC1, ABLIM2, MYH3, CEP120, PKHD1, METTL5, TMEM9B, DMXL1, TNFSF4, KLRC4, PIGL, KAT14, FBXL3, AMY1B, SDE2,
TAS2R13, RABL2A, PTPMT1, TRIM2, NAT9, TBC1D10C, RPS5, GPHRB, BLZF1, GNAI3, ZIK1, SULF1, CUBN, DCAF4L1, ENOX1, WDR27, TGS1, ZNF235, EFCAB6, TXNRD1, PAIP1, ACVR2B, GSKIP, PEX1, ABCD2,
COL11A2, USP51, WNT7A, TAF3, TMEM184C, SLBP, ZNF274, SPNS3, PPP1R12B, DET1, SHPRH, PTPN7, ADAMTSL3, CBL, PACRGL, RABL2B, CEP76, TOX, ZCCHC7, LINS1, NOX3, ZFP14, DONSON, STXBP6, CALCA,
ZNF879, BMP3, ANKRD31, TMEM45A, SYNE1, ZFP62, SH3RF3, GRAMD2B, TTLL3, LARP1, RPS25, KIAA0825, ZNF12, TMEM253, CC2D1B, CALN1, ZNF284, FOXN2, FBXL17, SEC31A, HIF1AN, TCTN3, RPS23, HDHD2, TPT1,
ZNF716, DDX50, TADA2B, BMP4, FBXO36, MYT1L, GPT2, KLHL5, ZNF90, CHAT, CSGALNACT1, BIRC6, TSEN2, CATSPER2, EIF1, FAM111A, MTHFD1L, TRPT1, KCNB2, TVP23C-CDRT4, TANK, GANC, SCAMP3, SNRK, C2CD3,
ARMC10, RAD18, ZSCAN18, ERN1, VCF1, PILRB, TCERG1L, TOMM5, TIMM10B, NPHP3, SEC13, MSRB2, RPS27, MTHFD2L, CYTL1, ULBP1, ASNS, NRAS, MKRN3, LMF1, ZBTB35, RPS24, GDF15, TMCO1, ZNF317,
TAS2R14, TGIF2LX, NEU3, CST7, VASN, CFAP57, SIAE, TVP23B, RPF1, GMCL2, FAM169A, VMAC, NSUN7, MRPL58, THBS3, FBXW10B, PSPH, NUPR1, ITIH4, RAPH1, ODR4, PPIC, ST7L, ZNF354C, SPCS1,
ZNF484, DRP2, CCNI, RPL19, RPL11, PPP1R26, CENPH, CRBN, MAP4K4, TUBE1, NEK11, TAGLN, TMEM71, CYP4F11, ZC2HC1B, KCNB1, RIC1, MBD2, FAM149B1, SLC44A5, SND1, FAM120B, S1PR3, TNFRSF10D, TSNAX,
DCK, CMKLR1, ZNF324, MAML1, ARHGEF37, SPIN4, NHLH1, CHRM3, DQX1, TOX4, TAS2R45, RAD51C, RPS4X, MTO1, LAMA1, RXYLT1, ANAPC16, HEMK1, ERBB4, PKD2, CCNC, ZNG1E, CDC42EP3, VPS13C, DYRK4,
SPRED2, HTRA1, CHAMP1, TLK2, RAPGEF2, ZNF334, TMEM39A, IGF2R, ZNF23, CCNL2, BRPF1, TNFRSF10A, DNAJB11, RPL35A, AK8, NDFIP2, RECQL, TPH1, MON2, RIC3, NARS1, RASL10A, CYP20A1, TRMT44, PATJ,
POT1, RPL32, IFI35, EMC3, NDUFAF1, TAS2R4, CX3CL1, CYB561D1, POLR3F, B9D1, POLR1B, ORC4, FRG2B, PRIMPOL, ZNF324B, DNAAF10, LRPPRC, FRG1, TMEM87A, DAP3, DPAGT1, TMEM138, ZNF221, KCNJ11, ZFX,
SMIM30, ORC6, HMGB2, CD163, HEXA, OBI1, UBXN1, WWTR1, CPLX2, ZNF585B, LUC7L2, TSC22D3, ZNG1B, GPR108, STEAP1, LSM1, PURB, TPTE2, MYCBPAP, MGAM2, DYNC1H1, CCDC7, CD180, LATS2, GTF2A2,
ZFP1, MIMS1, SNAPC5, CCNE2, PIGV, DNAI4, PLEKHM3, TAF1A, PRPF19, RNF14, TMEM67, SLC9A8, TLR1, CDK5RAP1, TYW3, ZNF281, SPATA6L, COL4A3, CNOT11, RPL26L1, CAMK2B, MTRES1, HSPA13, ALMS1, PDXDC1,
USP1, M6PR, ZBTB34, TFAM, ANKAR, MYOZ2, ABCA4, SCAF4, RNLS, RPS16, RER1, USP6, NIM1K, MEIS1, SLC38A9, PHF10, NKX3-2, CHSY3, F13A1, FUBP3, SFSWAP, TIMMDC1, DNAH2, GRIPAP1, VLDLR,
PCDH7, KDM4F, GPR75-ASB3, FAS, LRRC69, UFL1, MCCC1, NUP160, NBN, SHLD2, RANBP9, RABGAP1, CD96, UCP3, ZNF595, CDH10, TAS2R43, RBM14, THTPA, SLC3A2, ZNF800, C1QBP, RPL38, UTP11, SLC48A1,
KAT6A, HEATR6, GNG11, ESF1, ZSCAN25, MYRFL, TLE5, GTF2B, SKIC8, TRIB2, SLC1A4, ANKRD46, WDR5B, CCNB1IP1, MSANTD2, ESR2, PRDM5, FMNL1, LCOR, KCNJ3, HMBOX1, CHEK2, AHCTF1, ZDBF2, COX7A2L,
CBLB, ZZZ3, DNAH10, ZNF583, AGGF1, PCBD2, ABHD3, RAB4A, RPS18, PDE8B, RAPGEF5, SPRED1, CBLN4, GSTCD, ZNF732, NOL8, STC2, DDIT3, IGBP1, ZNF142, GLS2, RIMOC1, STT3A, TAF1L, ZNF880,
STK35, PFDN6, CRYAB, PRKAB1, CCNT2, ZCCHC8, WDSUB1, ASIC4, CFAP54, TIMM21, WDR53, SOX2, URB2, RPL7, ITIH3, TAS2R33, RRP15, PUS3, HHIPL2, ZNF841, SNX10, RPL29, RPL9, CCDC30, ZNG1C,
MICU1, EMC7, NRBP2, PCMTD2, LYG1, EPC2, PARD6B, SLC26A2, PNPLA8, ZNF728, SP140L, ZNF551, TFEC, ZNF726, ACYP2, ARHGAP9, KCTD16, SUMF2, ZNF335, PCDH1, APOM, SLC6A1, THNSL2, ZNF124, DCUN1D2,
ABCA6, TTC14, PTPN3, SVEP1, VAPB, TNS4, CERS5, SACM1L, OGT, ALG14, PEX10, ZNF507, FAM209A, LAMA4, UTP20, CHMP1B, ERCC3, LTB4R, RPS20, SETD5, ENOX2, OR4M2B, NXPH2, ATXN7L3B, RBM38,
DDX20, ALPK1, NLRP10, ZNF347, ZBTB3, NHSL1, EFHC1, PCDHGA9, RYR2, KCNIP1, B3GALT6, LIN54, RABL3, TTBK2, EYA3, YIPF5, TUBGCP5, TVP23C, NPTX2, ZSCAN20, N4BP2L2, PEX12, KBTBD7, DCAF4L2, UPB1,
ICE1, PAIP2, TPM3, VIP, AKAP3, FRS2, RDH13, SPRY3, TFB1M, AGAP1, SLC12A3, UTP14C, ZNF160, TARS1, PMS2, NOL12, BSN, RNF111, ZFAT, MAT2A, RPL37A, PTCH1, SEC22A, FOXO1, ZBTB37,
BTG2, DCAF13, ITM2B, ELOVL7, FIP1L1, PCDHGA8, USP32, PICK1, PANK3, FICD, MRPS31, CWC25, ARRDC3, USP50, ARHGAP25, TXN, ABCC3, COG3, SRGAP3, MRPL21, SIN3A, ERLIN2, DMBT1, YY1AP1, SMIM26,
TNFRSF10B, ATP6V0A2, ZNF184, MFAP3, CNOT10, MTMR6, ZC3HC1, CLEC2D, XKR5, HM13, CFAP36, UNC13A, GON4L, LIG4, KDM4E, LPL, ITGB2, SLU7, BRD10, INTS4, ELAC1, RLN1, CSNK1A1, EEF1AKMT3, SRBD1,
GOLGA5, CPSF3, EML4, SBNO1, KCNT2, ASB3, MUC20, MMUT, THSD1, DOCK11, TAS2R30, SENP5, SECISBP2, CYP4V2, CBFA2T2, GORAB, RPL23A, TSPAN31, VCPKMT, NR3C2, DCP1B, DEFB115, SAV1, ARHGEF2, PRSS16,
ATF4, UNC80, RPL23, MOSPD1, STPG2, RB1, KCNH8, FNTA, CHD5, SLC35B3, MOAP1, THG1L, PSAT1, ATP6V1G1, ARMC2, SARM1, GPR137B, TIMM23B, TNRC6C, CRIM1, STX6, PHACTR3, DCAF4, RNASEH1, ENHO,
FBXW11, ANKRD12, ICA1L, ADAMTS12, CNST, PLGRKT, RO60, LGR6, TAF13, AKAP9, UPF3A, OARD1, APLN, FBXO4, GSS, ATP13A2, RGS7, SLITRK4, MDM2, DNAH7, FAM110C, HAX1, USP11, BOD1L1, FUT1,
CDC50A, DECR1, ARSG, DPP8, PAXIP1, PRMT6, FRG2C, PCDHGB5, TF, BCLAF3, HAT1, AKTIP, ULBP2, TGIF2LY, CCDC191, NLRP14, COL20A1, LTB4R2, RPS13, ZNF383, SURF6, ISG20L2, PARD6G, CRIPT, AMFR,
NGFR, TM6SF1, DDX5, MGA, PLSCR4, NUCB2, ADM2, AK3, ERP44, GGCX, RBM27, DUOXA1, TM7SF3, PCDH19, ESRRG, SPRY4, METTL25B, SMU1, CASP5, CNTN6, NKAPD1, MTHFD1, GTF2H3, PDE4D, ZNF830,
CCDC18, ZNF385C, RPL31, VTA1, NKD1, DLX1, MYSM1, PHKG1, DNASE1, STX1B, TSPAN3, CTDSPL2, KLHL15, LRCH1, AGO3, ZNF490, PDXDC2P, EP300, TMEM208, NEB, WDR31, TGM1, ELOVL6, ARPP21, CCDC93,
RGS4, MYCBP2, CSF2RA, CEP95, SRP19, IFNGR1, NTRK1, TSTD1, CHD2, PSMC3IP, MSL2, LRTM3, ING5, USP4, CRAMP1, TTC17, NFX1, HMCES, B3GAT1, DDTL, SETDB1, CDK12, XBP1, ZNF267, DESI2,
RARA, TXNDC17, RPS26P11, MFAP1, ZBTB5, ZNF263, IL1RAP, TADA2A, ZNF354A, ELP3, IZUMO1, ZNF397, ANKRD24, USP8, SEC11A, CASS4, MAP2, ZNF346, ZBTB43, PIBF1, CENPQ, HERC2, SERINC1, ACTBL2, SLC24A1,
SMG1, AUP1, EEF1G, KIF9, OSBPL8, SZT2, TSGA10, PCDHGB4, EDEM3
